Kinase: FLT3 (fms related receptor tyrosine kinase 3)
Species: Homo sapiens
Database: KEA3, prePPI library
Content: binding partners predicted by PrePPI

Interacting proteins (283):
ABL1, ACVR1B, ADA, AKT1, ALK, AP3B1, APP, ATM, AXL, BCL11A, BCL2, BCL3, BCL6, BLK, BLNK, BMX, BPI, BTK, BTLA, CAMKK2, CAPN1, CARD11, CASP3, CBL, CBLB,
CCND3, CD1D, CD2, CD27, CD3D, CD40, CD40LG, CD74, CD80, CD83, CD86, CDK2, CDK4, CDK5, CDK6, CDKL5, CDKN1A, CEBPG, CHEK1, CLCF1, CLK3, CLK4, CLNK, CLPTM1, CRKL,
CSF1R, CSK, CSNK1G2, CSNK2A1, CTLA4, CTNNB1, DCLRE1C, DDR1, DOCK2, DUSP3, DYRK1A, EGFR, EIF2AK3, EPHA1, EPHA10, EPHA2, EPHA3, EPHA4, EPHA5, EPHA6, EPHA7, EPHA8, EPHB1, EPHB4, EPHB6,
ERBB2, ERN1, FER, FES, FGFR1, FGFR2, FGFR3, FGFR4, FGR, FIZ1, FLT1, FLT3, FLT3LG, FLT4, FOXJ1, FOXP3, FYN, GLMN, GPR183, GRB10, GRB14, GRB2, GRB7, GRK1, GSK3B,
HCK, HDAC4, HDAC5, HDAC9, HHEX, HLA-DOA, HLX, HSH2D, HSP90AA1, ICOSLG, IGF1R, IKBKG, IKZF1, IL10, IL12B, IL13RA1, IL15, IL21, IL27, IL27RA, IL2RA, IL31RA, IL5, INHA, INHBA,
INPP5D, INSR, INSRR, IRAK1, IRAK3, IRF4, IRS2, ITGA4, ITGAL, ITGB1, ITK, JAK2, JAK3, KDM6B, KDR, KIT, LAG3, LAX1, LCK, LCP2, LIG4, LMTK1, LMTK2, LMTK3, LRRC8A,
LRRK2, LTK, LYN, MALT1, MAP3K1, MAP3K10, MAP3K11, MAP3K13, MAP3K21, MAP3K3, MAP3K7, MAP3K9, MAPK15, MAPK7, MATK, MDM2, MET, MINK1, MLF1, MS4A1, MUSK, MYO3A, NCK1, NCK2, NDFIP1,
NEK2, NFAM1, NFKBID, NHEJ1, NKX2-3, NTRK1, NTRK3, PAG1, PAK1, PAK2, PAWR, PDCD1LG2, PDGFRA, PDGFRB, PIK3R1, PIK3R3, PIM1, PLCG2, PLEK, PLS3, PRKCB, PRKCD, PRKCQ, PRKDC, PSEN1,
PSEN2, PSMD4, PTK2, PTK2B, PTK6, PTPN11, PTPN12, PTPN22, PTPN6, PTPRC, PTPRJ, RAG1, RAG2, RARA, RET, RIPK1, RIPK2, ROR2, ROS1, RPS6KB1, SATB1, SFN, SFTPD, SH2B2, SH2B3,
SH2D1A, SH3BP2, SHB, SHH, SIAH1, SLA, SLA2, SLIT2, SMAD3, SNCA, SNRK, SOCS1, SOCS2, SOCS5, SOCS6, SOCS7, SOX4, SPACA3, SPN, SRC, SRMS, STAP1, STAT5A, STAT5B, STAT6,
STK4, SYK, TAOK3, TBX21, TCF3, TEC, TEK, TGFB1, TGFBR1, TGFBR2, TIGIT, TNFRSF4, TNFSF13, TNFSF13B, TNK1, TPD52, TRAF2, TRIB3, TRIM24, TSHR, UBE2L6, UHMK1, VCAM1, VEGFC, VNN1,
XRCC4, YES1, YWHAE, YWHAG, YWHAH, YWHAZ, ZAP70, ZC3H8
